lipoprotein catabolic process (GO:0042159)
Mus musculus, miEAA, GO Annotations indirect mature

microRNAs (21):
mmu-miR-122-5p, mmu-miR-1941-5p, mmu-miR-19b-3p, mmu-miR-223-3p, mmu-miR-24-3p, mmu-miR-301b-3p, mmu-miR-3090-3p, mmu-miR-3100-3p, mmu-miR-324-3p, mmu-miR-342-3p, mmu-miR-345-3p, mmu-miR-377-3p, mmu-miR-466f-3p, mmu-miR-466f-5p, mmu-miR-466q, mmu-miR-467f, mmu-miR-541-5p, mmu-miR-542-3p, mmu-miR-669c-3p, mmu-miR-672-3p, mmu-miR-704
